Set: PMC4264052-mmc3.xls-UP In organoids-Unnamed 0
Species: Homo sapiens
Database: Enrichr library Rummagene signatures
Study: PMC4264052
Set type: gene sets mined from supplementary tables of open-access papers
Resource: https://rummagene.com/

Labelled up (76):
STRA6, DENND2A, CCND2, TGM2, SLCO3A1, NOX4, AEBP1, BCL2L11, IL7, PCDH9, FBLN2, IGF2BP2, NTN4, GYPC, PROS1, NT5E, CPNE8, RPL22, RNF145, FAH, CASP4, LTBP4, PRRX2, GLI3, CRLF1,
DCXR, SORD, NET1, GGTA1, MMD, ID4, GIMAP8, LEMD1, GPR176, TMIE, PRKG2, PALM, SDF4, TNIK, LBP, HTRA1, APOBEC1, CPE, LDHD, TMEM158, CIB2, CDKN2A, HSPG2, RASA3, LOXL1,
ST3GAL3, FGF1, FAT1, EPDR1, DDIT4L, RFLNA, SULF1, VAMP4, CP, CASP5, RGS17, IGFBP7, LRRC8A, ROBO1, PORCN, INSL3, GPRC5B, RBMS3, NT5DC2, COL8A1, ZC3H12A, AKT3, PADI1, SCT, ID3,
STAB1
